# rno-miR-298-5p

Organism: Rattus norvegicus
Source: miRDB v6.0
Method: targets predicted by MirTarget, scored from 50 to 100; a score above 80 is most likely real

Predicted targets, score 80 to 90 (58):
- Vdr (vitamin D receptor)
- Mmp16 (matrix metallopeptidase 16)
- Pigr (polymeric immunoglobulin receptor)
- Btbd1 (BTB domain containing 1)
- E2f3 (E2F transcription factor 3)
- Ctnnd1 (catenin delta 1)
- Pcsk7 (proprotein convertase subtilisin/kexin type 7)
- Map1lc3a (microtubule-associated protein 1 light chain 3 alpha)
- Usp24 (ubiquitin specific peptidase 24)
- Slco1a4 (solute carrier organic anion transporter family, member 1a4)
- Abcg4 (ATP binding cassette subfamily G member 4)
- Vps37b (VPS37B subunit of ESCRT-I)
- Ltbp1 (latent transforming growth factor beta binding protein 1)
- Cdca4 (cell division cycle associated 4)
- Sidt2 (SID1 transmembrane family, member 2)
- Trim41 (tripartite motif-containing 41)
- Ppp2r5a (protein phosphatase 2, regulatory subunit B', alpha)
- Tmem265 (transmembrane protein 265)
- Nrbp1 (nuclear receptor binding protein 1)
- Kctd10 (potassium channel tetramerization domain containing 10)
- Nedd4l (NEDD4 like E3 ubiquitin protein ligase)
- Dlat (dihydrolipoamide S-acetyltransferase)
- Plppr4 (phospholipid phosphatase related 4)
- Cyp4f37 (cytochrome P450, family 4, subfamily f, polypeptide 37)
- Marcks (myristoylated alanine rich protein kinase C substrate)
- Usb1 (U6 snRNA biogenesis phosphodiesterase 1)
- Copz1 (coat protein complex I subunit zeta 1)
- Hey2 (hes-related family bHLH transcription factor with YRPW motif 2)
- Ar (androgen receptor)
- Pak4 (p21 (RAC1) activated kinase 4)
- Frmd8 (FERM domain containing 8)
- Comt (catechol-O-methyltransferase)
- Hnrnpk (heterogeneous nuclear ribonucleoprotein K)
- Ppp2r2b (protein phosphatase 2, regulatory subunit B, beta)
- Dmtn (dematin actin binding protein)
- Vipas39 (VPS33B interacting protein, apical-basolateral polarity regulator, spe-39 homolog)
- Ubap1 (ubiquitin-associated protein 1)
- Atp2a2 (ATPase sarcoplasmic/endoplasmic reticulum Ca2+ transporting 2)
- Gabra1 (gamma-aminobutyric acid type A receptor subunit alpha 1)
- Btrc (beta-transducin repeat containing E3 ubiquitin protein ligase)
- Rhbdl3 (rhomboid like 3)
- Fbxl7 (F-box and leucine-rich repeat protein 7)
- Gtpbp2 (GTP binding protein 2)
- Fmod (fibromodulin)
- Rnf14 (ring finger protein 14)
- Mmd (monocyte to macrophage differentiation-associated)
- Khdrbs1 (KH RNA binding domain containing, signal transduction associated 1)
- Rcan2 (regulator of calcineurin 2)
- Fbxw11 (F-box and WD repeat domain containing 11)
- Scamp4 (secretory carrier membrane protein 4)
- M6pr (mannose-6-phosphate receptor, cation dependent)
- Opa1 (OPA1, mitochondrial dynamin like GTPase)
- Arfgap2 (ARF GTPase activating protein 2)
- Limd1 (LIM domain containing 1)
- Gabbr2 (gamma-aminobutyric acid type B receptor subunit 2)
- Gpr174 (G protein-coupled receptor 174)
- Pnkd (PNKD metallo-beta-lactamase domain containing)
- Tmem127 (transmembrane protein 127)

Predicted targets, score 90 to 100 (21):
Agpat3 Apc2 Arl8b Ces2g Clec2l Cntn4 Ehd1 Kif3b Klhl5 Morf4l2 Ncs1 Pcp4 Pdlim4 Snn Tmem174 Tns3 Tomm22 Vpreb3 Wdr41 Zfr Zkscan7

Transcript models since retired from RefSeq, score 80 or more (1):
NM_001109374
